Organism: Homo sapiens
Source: miEAA, miRTarBase mature

microRNAs (89):
- hsa-miR-1-3p
- hsa-miR-101-3p
- hsa-miR-122-5p
- hsa-miR-1229-3p
- hsa-miR-1294
- hsa-miR-1321
- hsa-miR-1827
- hsa-miR-18a-3p
- hsa-miR-200a-3p
- hsa-miR-2682-3p
- hsa-miR-26b-5p
- hsa-miR-28-5p
- hsa-miR-3074-5p
- hsa-miR-3126-5p
- hsa-miR-3139
- hsa-miR-3160-3p
- hsa-miR-3175
- hsa-miR-3179
- hsa-miR-3185
- hsa-miR-320a-3p
- hsa-miR-324-3p
- hsa-miR-331-3p
- hsa-miR-3612
- hsa-miR-363-5p
- hsa-miR-3664-3p
- hsa-miR-3915
- hsa-miR-3928-3p
- hsa-miR-3929
- hsa-miR-3943
- hsa-miR-4302
- hsa-miR-4316
- hsa-miR-4433a-3p
- hsa-miR-4443
- hsa-miR-4478
- hsa-miR-4510
- hsa-miR-4514
- hsa-miR-4519
- hsa-miR-4640-3p
- hsa-miR-4692
- hsa-miR-4716-3p
- hsa-miR-4722-3p
- hsa-miR-4723-5p
- hsa-miR-4739
- hsa-miR-4756-5p
- hsa-miR-4768-3p
- hsa-miR-483-3p
- hsa-miR-483-5p
- hsa-miR-484
- hsa-miR-485-5p
- hsa-miR-510-5p
- hsa-miR-512-5p
- hsa-miR-5698
- hsa-miR-6127
- hsa-miR-6129
- hsa-miR-6130
- hsa-miR-6133
- hsa-miR-6499-3p
- hsa-miR-650
- hsa-miR-6511a-3p
- hsa-miR-6511b-3p
- hsa-miR-665
- hsa-miR-6727-3p
- hsa-miR-6731-5p
- hsa-miR-6745
- hsa-miR-6747-3p
- hsa-miR-6781-3p
- hsa-miR-6784-3p
- hsa-miR-6794-5p
- hsa-miR-6802-3p
- hsa-miR-6804-3p
- hsa-miR-6808-5p
- hsa-miR-6834-5p
- hsa-miR-6862-3p
- hsa-miR-6864-5p
- hsa-miR-6870-5p
- hsa-miR-6875-5p
- hsa-miR-6880-5p
- hsa-miR-6884-5p
- hsa-miR-6893-5p
- hsa-miR-708-5p
- hsa-miR-7111-5p
- hsa-miR-7154-3p
- hsa-miR-7160-5p
- hsa-miR-7515
- hsa-miR-7847-3p
- hsa-miR-8085
- hsa-miR-9-5p
- hsa-miR-92a-3p
- hsa-miR-940

microRNA set: SRF
